microRNA set: GO0006707 cholesterol catabolic process
Species: Rattus norvegicus
Database: miEAA, miRWalk GO mature

microRNAs (3):
rno-miR-455-5p rno-miR-125a-3p rno-miR-125a-5p
